Organism: Mus musculus (genes given as human orthologs)
Source: Harmonizome dataset ENCODE Transcription Factor Binding Site Profiles (part 1 of 2)
Set type: transcription factor binding site profile
Association: gene-transcription factor binding site profile associations by binding of transcription factor near transcription start site of gene in cell line
Measurement: transcription factor DNA-binding by ChIP-seq

Genes (5524):
AAGAB AAK1 AAMDC AARS1 AARSD1 AASDH AASDHPPT ABCA1 ABCB6 ABCB8 ABCC10 ABCC4 ABCE1 ABCF1 ABCF2 ABCF3 ABCG4 ABHD1 ABHD11 ABHD12 ABHD13 ABHD16A ABHD16B ABHD18 ABHD5
ABI1 ABI3 ABRACL ABRAXAS1 ABT1 ABTB1 ACAA1 ACADM ACADS ACADSB ACADVL ACAP3 ACAT2 ACBD5 ACBD7 ACD ACER3 ACHE ACIN1 ACKR2 ACKR5 ACLY ACO1 ACO2 ACOT13
ACOT7 ACOT8 ACP1 ACP4 ACP5 ACP6 ACRBP ACSL1 ACSL3 ACSL5 ACSS1 ACTB ACTG1 ACTL6A ACTL7A ACTL7B ACTMAP ACTR10 ACTR1A ACTR1B ACTR2 ACTR3 ACTR3B ACTR5 ACTR6
ACTR8 ACTRT2 ACYP1 ADAM15 ADAM17 ADAM1B ADAM8 ADAMTS5 ADAT1 ADAT3 ADCK1 ADCY7 ADD1 ADD3 ADGRE5 ADGRF2P ADGRG1 ADGRG3 ADH5 ADHFE1 ADI1 ADIPOR1 ADISSP ADK ADNP
ADORA1 ADPGK ADPRH ADPRM ADPRS ADRA2A ADRB2 ADSL ADSS1 AEN AFF1 AFG1L AFG2A AFMID AFTPH AGBL2 AGBL5 AGER AGFG1 AGFG2 AGGF1 AGL AGO3 AGPAT1 AGPAT4
AGPAT5 AGPS AGXT AHCTF1 AHCYL1 AHSA1 AHSA2P AIG1 AIMP2 AIRIM AIRN AJM1 AK1 AK2 AKAP1 AKAP5 AKAP8 AKAP8L AKIP1 AKR1B10 AKT1 AKT1S1 AKT2 ALAD ALAS1
ALDH18A1 ALDH3A2 ALDH4A1 ALDH6A1 ALDH7A1 ALDH9A1 ALG1 ALG10B ALG11 ALG14 ALG2 ALG3 ALG5 ALG8 ALKBH1 ALKBH5 ALKBH7 ALKBH8 ALOX15B ALPG ALPI ALPK3 ALPL ALS2 ALYREF
AMD1 AMD1P2 AMDHD1 AMDHD2 AMFR AMH AMIGO3 AMMECR1L AMN AMN1 AMPD2 AMZ1 AMZ2 ANAPC1 ANAPC10 ANAPC11 ANAPC13 ANAPC15 ANAPC16 ANAPC2 ANAPC4 ANAPC5 ANGPTL6 ANKDD1B ANKFY1
ANKHD1 ANKIB1 ANKLE1 ANKMY1 ANKMY2 ANKRD10 ANKRD11 ANKRD12 ANKRD13A ANKRD13C ANKRD13D ANKRD16 ANKRD17 ANKRD23 ANKRD24 ANKRD26 ANKRD27 ANKRD28 ANKRD34A ANKRD36 ANKRD37 ANKRD39 ANKRD49 ANKRD61 ANKZF1
ANLN ANP32A ANP32B ANP32E ANTKMT ANXA5 ANXA7 AOC2 AOC3 AP1AR AP1B1 AP1G1 AP1G2 AP1M1 AP2A1 AP2B1 AP2M1 AP3D1 AP3M1 AP3S1 AP3S2 AP4M1 AP4S1 AP5Z1 APAF1
APBB1IP APBB3 APEH APEX1 APIP APLF APLP2 APMAP APOE APOM APPBP2 APTX AQP11 AQP12A ARAP3 ARB2A ARF1 ARF4 ARF6 ARFGAP3 ARFGEF1 ARFIP2 ARFRP1 ARHGAP1 ARHGAP11A
ARHGAP12 ARHGAP27 ARHGAP30 ARHGAP35 ARHGAP4 ARHGAP45 ARHGDIA ARHGDIB ARHGDIG ARHGEF1 ARHGEF15 ARHGEF25 ARHGEF39 ARID1A ARID3A ARID4A ARID5A ARIH1 ARIH2 ARL10 ARL15 ARL16 ARL2 ARL2BP ARL3
ARL4A ARL4C ARL4D ARL5B ARL6 ARL6IP1 ARL6IP4 ARL6IP5 ARL6IP6 ARL8A ARL9 ARMC3 ARMC5 ARMC9 ARPC1B ARPC2 ARPC3 ARPC4 ARPC5 ARPC5L ARRB1 ARRDC2 ARRDC3 ARSA ARSG
ASAH1 ASB1 ASB10 ASB7 ASCC1 ASF1B ASGR1 ASH2L ASIC3 ASIC4 ASNS ASNSD1 ASPG ASPH ASPM ASPSCR1 ASRGL1 ASXL1 ASXL2 ATAD1 ATAD2 ATAT1 ATE1 ATF1 ATF2
ATF4 ATF5 ATF6 ATF7 ATG101 ATG12 ATG14 ATG16L1 ATG2A ATG3 ATG4B ATG9A ATIC ATL2 ATL3 ATP13A1 ATP13A3 ATP1A1 ATP1B2 ATP1B3 ATP4A ATP5F1A ATP5F1B ATP5F1C ATP5F1D
ATP5F1E ATP5IF1 ATP5MC1 ATP5MC3 ATP5ME ATP5MF ATP5MG ATP5MK ATP5PB ATP5PD ATP5PF ATP6AP1 ATP6V0A1 ATP6V0B ATP6V0C ATP6V0D1 ATP6V0E1 ATP6V1A ATP6V1B2 ATP6V1D ATP6V1F ATP6V1G2 ATP6V1H ATP7B ATP8A1
ATP8B3 ATPAF2 ATPSCKMT ATRAID ATRIP ATRNL1 ATXN1 ATXN2L ATXN7L2 ATXN7L3 AUP1 AURKA AURKAIP1 AURKB AVIL AVL9 AXIN1 AZIN1 B2M B3GALNT2 B3GALT4 B3GALT5 B3GALT6 B3GAT3 B3GLCT
B3GNT2 B3GNT9 B4GALNT1 B4GALT1 B4GALT3 B4GALT7 BABAM1 BABAM2 BACC1 BAD BAG1 BAG2 BAG3 BAG5 BAG6 BAHD1 BAIAP2 BAIAP2L2 BAK1 BANF1 BANP BARD1 BAX BAZ1A BAZ1B
BAZ2A BBC3 BBIP1 BBLN BBS10 BBS2 BBX BCAS2 BCAS3 BCAT2 BCCIP BCKDHA BCKDK BCL2 BCL2L12 BCL2L13 BCL7A BCL7B BCL7C BCLAF1 BCS1L BDKRB1 BET1L BFAR BGLAP
BHLHA15 BHLHA9 BICD1 BICD2 BID BIN3 BIRC2 BIRC3 BIRC5 BIRC6 BIVM BKGD BLCAP BLM BLOC1S2 BLOC1S3 BLOC1S5 BLTP2 BLTP3A BLZF1 BMP2K BMPR2 BMS1 BNIP1 BNIP3L
BOLA1 BOLA2 BOLL BOP1 BORA BORCS7 BPGM BPHL BPTF BRAT1 BRCA1 BRCA2 BRCC3 BRD10 BRD2 BRD8 BRD9 BRDT BRF1 BRICD5 BRIP1 BRMS1L BSCL2 BSDC1 BSG
BTAF1 BTBD10 BTBD6 BTBD9 BTD BTF3 BTF3L4 BTG1 BTG2 BTG3 BTK BTNL2 BUB1B BUB3 BUD13 BUD31 BZW1 BZW2 C10orf88 C11orf24 C11orf58 C11orf68 C11orf71 C12orf57 C12orf60
C14orf119 C14orf180 C15orf40 C15orf61 C16orf54 C16orf90 C17orf107 C17orf58 C18orf32 C19orf12 C19orf25 C19orf53 C19orf67 C19orf81 C1D C1GALT1C1 C1orf159 C1orf174 C1orf35 C1orf50 C1orf52 C1orf56 C1orf74 C20orf96 C22orf23
C2CD3 C2CD4A C2CD4D C2CD5 C2orf42 C2orf68 C2orf69 C2orf76 C4B C5orf24 C5orf34 C6orf120 C6orf47 C6orf62 C7orf25 C8G C8orf33 C8orf76 C8orf82 C9orf40 C9orf43 C9orf72 CA2 CAB39 CAB39L
CABIN1 CACNA2D4 CACTIN CACYBP CAD CALHM1 CALM1 CALM2 CALM3 CALML3 CALR CALU CAMK2N1 CAMK2N2 CAMKK1 CAMLG CAMSAP1 CAND1 CANT1 CANX CAP1 CAPN1 CAPN10 CAPN11 CAPN15
CAPNS1 CAPRIN1 CAPRIN2 CAPZA1 CARD9 CARF CARHSP1 CARMIL2 CARS2 CASP3 CASP6 CASP9 CAT CATSPER2 CATSPERD CATSPERH CBFA2T3 CBL CBLL1 CBLN3 CBR3 CBX3 CC2D1B CCDC117 CCDC127
CCDC137 CCDC142 CCDC154 CCDC17 CCDC174 CCDC18 CCDC187 CCDC25 CCDC28B CCDC38 CCDC43 CCDC47 CCDC51 CCDC59 CCDC62 CCDC71L CCDC74A CCDC77 CCDC78 CCDC88B CCDC88C CCDC93 CCER2 CCIN CCL25
CCM2 CCNA2 CCNB1 CCNB1IP1 CCNB2 CCNC CCND2 CCND3 CCNE1 CCNE2 CCNF CCNG1 CCNH CCNI CCNJ CCNK CCNL1 CCNL2 CCNQP1 CCNT1 CCNT2 CCNYL1 CCP110 CCRL2 CCT2
CCT3 CCT4 CCT5 CCT6A CCT6B CCT7 CCT8 CD164 CD24 CD244 CD2BP2 CD37 CD44 CD46 CD47 CD5 CD55 CD68 CD81 CDADC1 CDAN1 CDC123 CDC14A CDC23 CDC25A
CDC25C CDC26 CDC34 CDC37L1 CDC40 CDC42EP4 CDC45 CDC5L CDC6 CDC73 CDCA3 CDCA4 CDCA5 CDCA7 CDCA8 CDH24 CDIN1 CDIPT CDK1 CDK10 CDK11B CDK12 CDK13 CDK14 CDK19
CDK2 CDK2AP1 CDK2AP2 CDK4 CDK5RAP3 CDK6 CDK7 CDK8 CDKL3 CDKN1B CDKN1C CDKN2AIP CDNF CDPF1 CDR2 CDS2 CDT1 CDV3 CDX1 CEACAM1 CEBPB CEBPZ CEL CELSR1 CENATAC
CENPA CENPB CENPC CENPH CENPN CENPO CENPT CENPU CENPW CEP104 CEP128 CEP20 CEP295 CEP350 CEP43 CEP44 CEP57 CEP63 CEP68 CEP70 CEP76 CEP78 CEP83 CEP85 CEP89
CEP97 CERCAM CERS1 CERS2 CERS6 CETN3 CFAP100 CFAP141 CFAP184 CFAP298 CFAP53 CFAP57 CFAP68 CFAP73 CFAP96 CFL1 CFLAR CGGBP1 CHAC2 CHADL CHAF1A CHCHD1 CHCHD10 CHCHD2 CHCHD4
CHCHD5 CHCHD7 CHD1 CHD1L CHD2 CHD4 CHDH CHEK1 CHEK2 CHERP CHKA CHKB CHMP1B CHMP2A CHMP2B CHMP5 CHMP6 CHMP7 CHP1 CHPF2 CHRAC1 CHRM4 CHRNA10 CHRND CHRNE
CHRNG CHST14 CHTF18 CHTF8 CHTOP CHUK CIAO1 CIAO2A CIAO2B CIAPIN1 CIB1 CIC CIDEB CILP2 CINP CIP2A CIPC CIRBP CIRSR CISD1 CISD2 CISD3 CIT CITED2 CITED4
CIZ1 CKLF CKS1B CKS2 CLASP1 CLBA1 CLCN3 CLCN4 CLCN6 CLDN11 CLDN15 CLDN3 CLDN4 CLDN5 CLEC14A CLHC1 CLIC1 CLIC3 CLIC4 CLK1 CLK4 CLMN CLN5 CLN8 CLNS1A
CLP1 CLPP CLPS CLPX CLSPN CLTA CLTC CLYBL CMC2 CMTR1 CMYA5 CNBD2 CNBP CNFN CNIH2 CNMD CNNM2 CNNM4 CNOT1 CNOT11 CNOT3 CNOT4 CNOT6L CNOT8 CNOT9
CNPPD1 CNPY2 CNPY3 CNST CNTD1 CNTROB COA3 COA4 COA5 COA6 COA8 COASY COG4 COG5 COG8 COL11A2 COL19A1 COL20A1 COL4A3 COL4A4 COL6A3 COL9A3 COLGALT1 COLGALT2 COMMD1
COMMD4 COMMD5 COMMD6 COMTD1 COP1 COPA COPB2 COPG1 COPS3 COPS4 COPS5 COPS6 COPS7A COPS7B COPS8 COQ10A COQ10B COQ2 COQ3 COQ6 COQ7 COQ9 CORO1B CORO1C CORO2A
COX10 COX11 COX14 COX15 COX16 COX17 COX18 COX4I1 COX5A COX5B COX6B2 COX7A1 COX7A2 COX7A2L COX7C COX8BP COXFA4 CPEB2 CPEB4 CPNE1 CPNE9 CPOX CPPED1 CPSF2 CPSF7
CPT1A CPT1C CPT2 CPTP CR1L CRABP2 CRADD CRAMP1 CRAT CREB1 CREBRF CREBZF CREG1 CREG2 CRIM1 CRIP1 CRIP2 CRKL CRLF3 CRTC1 CRTC2 CRY2 CRYBA2 CRYGC CRYGD
CRYM CRYZ CSDE1 CSE1L CSF2RA CSF2RB CSK CSNK1A1 CSNK1G2 CSNK2A1 CSNK2B CSPG5 CSPP1 CSRNP2 CSTF1 CTBP1 CTBP2 CTBS CTC1 CTCF CTDNEP1 CTDP1 CTDSP1 CTDSPL2 CTNNB1
CTRL CTSA CTSD CTSE CTSZ CTU1 CTU2 CTXN1 CUEDC2 CUL1 CUL3 CUL4A CUL5 CUL7 CUL9 CUTA CUTC CWC25 CWC27 CWF19L1 CX3CR1 CXorf38 CXXC1 CYB561A3 CYB561D2
CYB5A CYB5B CYB5D1 CYB5D2 CYB5R1 CYB5R3 CYBA CYBC1 CYC1 CYCS CYP11B2 CYP20A1 CYP26C1 CYP27B1 CYP4F3 CYSRT1 CYTH1 CZIB D2HGDH DAAM1 DANCR DAND5 DAP3 DAPP1 DARS1
DAXX DAZAP2 DBI DBNL DBP DBR1 DCAF1 DCAF10 DCAF11 DCAF12 DCAF13 DCAF17 DCAF6 DCAF8 DCDC2B DCK DCLRE1A DCP1B DCPS DCST1 DCTN4 DCTN5 DCTN6 DCTPP1 DCUN1D2
DCXR DDAH2 DDB1 DDHD1 DDI2 DDIAS DDIT3 DDIT4 DDN DDRGK1 DDX17 DDX21 DDX23 DDX24 DDX25 DDX27 DDX28 DDX31 DDX39A DDX39B DDX3X DDX41 DDX42 DDX5 DDX51
DDX54 DDX55 DDX56 DDX59 DDX6 DEDD DEDD2 DEF6 DEF8 DEGS1 DELE1 DENND10 DENND1B DENND4A DENND4B DENND6B DENR DEPDC1B DERA DERL1 DERL2 DERL3 DESI1 DESI2 DET1
DFFB DGAT1 DGAT2 DGCR8 DGKD DGKE DGUOK DHCR24 DHDDS DHFR DHODH DHPS DHRS11 DHRS13 DHRS4 DHRS7 DHRS7B DHX30 DHX35 DHX38 DHX58 DHX9 DIAPH3 DIDO1 DIMT1
DIO3 DIO3OS DIP2C DIPK2A DIS3 DIS3L DIS3L2 DISP3 DIXDC1 DKC1 DLEC1 DLEU2 DLL3 DLST DMAC2L DMPK DMTF1 DMWD DNAAF10 DNAAF2 DNAAF5 DNAH10 DNAH7 DNAH8 DNAI7
DNAJA1 DNAJA3 DNAJB1 DNAJB11 DNAJB14 DNAJB2 DNAJB4 DNAJB6 DNAJB9 DNAJC11 DNAJC14 DNAJC17 DNAJC18 DNAJC19 DNAJC2 DNAJC24 DNAJC28 DNAJC5 DNAJC7 DNAJC9 DNASE1 DNASE1L1 DNASE1L2 DND1 DNLZ
DNM1L DNPH1 DOCK9 DOHH DOK3 DONSON DPAGT1 DPF1 DPH3 DPH5 DPH6 DPH7 DPM1 DPM2 DPP3 DPP7 DPP8 DPYSL2 DQX1 DRAP1 DRC3 DRC5 DRC8 DRC9 DRG1
DSCC1 DSCR8 DSN1 DTD1 DTD2 DTL DTWD1 DTWD2 DTX2 DTX3L DTYMK DUS2 DUS3L DUS4L DUSP1 DUSP11 DUSP12 DUSP2 DUSP28 DUT DVL2 DXO DYNC1H1 DYNC2I2 DYNLL1
DYNLRB1 DYNLT1 DYNLT2 DYRK1B DYRK3 DYRK4 DZIP1 DZIP3 E2F1 E2F2 E2F3 E2F4 E2F8 E4F1 EAF1 EAPP EBAG9 EBNA1BP2 EBPL ECD ECE2 ECHS1 ECI1 ECM1 ECPAS
EDC4 EDEM1 EDEM3 EDF1 EED EEF1AKMT2 EEF1B2 EEF1D EEF1G EEF2K EEF2KMT EFCAB10 EFCAB11 EFCAB12 EFCAB14 EFHC1 EFNB2 EFNB3 EGFL8 EGLN2 EGR1 EHBP1L1 EHMT2 EIF1AD EIF1AX
EIF2A EIF2AK3 EIF2B1 EIF2B2 EIF2B3 EIF2B4 EIF2B5 EIF2D EIF2S1 EIF2S2 EIF2S3 EIF3A EIF3B EIF3C EIF3D EIF3E EIF3J EIF3L EIF4A3 EIF4B EIF4E EIF4E2 EIF4EBP1 EIF4EBP3 EIF4G1
EIF4G2 EIF5 EIF5B EIF6 EIPR1 ELAC2 ELAVL1 ELF1 ELK4 ELL ELL3 ELMO3 ELMOD3 ELOA ELOB ELOC ELOVL1 ELOVL6 ELP1 ELP2 ELP5 ELP6 EMC10 EMC4 EMC6
EMC7 EMC8 EMC9 EME1 EMG1 EMILIN2 EML3 EMP3 EMSY ENDOG ENGASE ENO1 ENOPH1 ENPEP ENSA ENTR1 ENTREP3 ENY2 EOGT EP300 EP400 EPB41 EPB41L5 EPC1 EPG5
EPM2A EPM2AIP1 EPN1 EPOR EPRS1 ERAL1 ERCC2 ERCC3 ERCC5 ERCC6 ERCC6L2 ERF ERG28 ERGIC2 ERH ERI1 ERLIN1 ERLN ERMAP ERMARD ERMP1 ERO1A ERP27 ERP29 ERV3-1
ESCO1 ESCO2 ESPNL ESRP2 ESRRA ESYT1 ESYT2 ETF1 ETFB ETFBKMT ETFRF1 ETNK2 ETV3 ETV6 EWSR1 EXD1 EXD2 EXO5 EXOC3 EXOC3L1 EXOC3L4 EXOC7 EXOC8 EXOSC1 EXOSC3
EXOSC4 EXOSC5 EXOSC6 EXOSC7 EXOSC8 EXTL2 EXTL3 EZH2 EZR F10 FAABTP FAAP100 FAAP20 FAAP24 FABP5 FADD FADS1 FADS2 FADS6 FAF1 FAHD1 FAHD2A FAIM FAIM2 FAM117A
FAM117B FAM120A FAM120AOS FAM120B FAM131A FAM149B1 FAM151A FAM161B FAM162A FAM168A FAM174A FAM174C FAM178B FAM187B FAM193A FAM209B FAM216A FAM219B FAM228A FAM229B FAM53A FAM53B FAM53C FAM76B FAM89B
FAM8A1 FAN1 FANCC FANCE FANCF FANCI FANCL FANCM FAR1 FARP2 FARS2 FARSA FARSB FASN FASTKD2 FASTKD3 FASTKD4 FBH1 FBL FBLN2 FBRSL1 FBXL12 FBXL14 FBXL15 FBXL17
FBXL19 FBXL20 FBXL22 FBXL4 FBXL6 FBXL9P FBXO11 FBXO22 FBXO30 FBXO33 FBXO36 FBXO38 FBXO48 FBXO5 FBXO7 FBXO8 FBXW11 FBXW2 FBXW4 FBXW5 FBXW7 FBXW9 FCER1G FCHSD1 FDFT1
FDX2 FDXACB1 FDXR FECH FEM1A FEM1B FEM1C FEN1 FERMT3 FERRY3 FGD4 FGF18 FGF19 FGF22 FGFR1OP2 FHIP2A FHIP2B FHL3 FICD FITM2 FIZ1 FKBP15 FKBP1A FKBP2 FKBP3
FKBP4 FKBP7 FKBP8 FLACC1 FLAD1 FLCN FLII FLNA FLNB FLOT1 FLOT2 FLT3LG FLVCR1 FLYWCH1 FMC1 FNBP4 FNTB FOCAD FOS FOXH1 FOXJ1 FOXJ2 FOXK2 FOXO3 FOXO4
FOXRED1 FOXRED2 FPGS FRAT1 FRAT2 FRRS1 FRYL FSAF1 FTH1 FTSJ3 FUBP1 FUS FUT8 FUZ FXN FYCO1 FYRD1 FZD2 FZD5 FZD7 FZD9 FZR1 G2E3 G3BP1 G3BP2
GAB2 GABARAP GABARAPL2 GABPA GABPB1 GABPB2 GADD45A GADD45B GADD45G GADD45GIP1 GAK GAL3ST1 GAL3ST2 GALC GALE GALNT10 GALNT16 GALR1 GALT GAMT GAN GANAB GANC GAPDHS GAR1
GARIN5A GARS1 GART GATA1 GATA2 GATAD2A GATB GATC GBA1 GBE1 GCLC GCLM GCN1 GCNT7 GDF1 GDI1 GDI2 GDPGP1 GEMIN2 GEMIN4 GEMIN6 GET3 GET4 GFER GFM2
GFPT1 GGA1 GGA2 GGA3 GGCT GGNBP1 GGNBP2 GGT5 GGTA1P GHITM GHRL GHSR GID4 GIGYF1 GIGYF2 GIN1 GINS1 GINS4 GIPC1 GIPR GIT1 GIT2 GJB4 GJC2 GLB1
GLB1L GLCCI1 GLG1 GLMN GLMP GLOD4 GLRX GLRX5 GLS GLUD1 GLUL GLYCTK GLYR1 GMEB1 GMEB2 GMFG GMIP GMNN GMPPA GMPPB GMPR GMPR2 GMPS GNA13 GNA15
GNAI2 GNAI3 GNAS-AS1 GNB1L GNB2 GNG13 GNG3 GNG5 GNGT2 GNL1 GNL2 GNL3 GNMT GNPAT GOLGA1 GOLGA3 GOLGA7 GOLPH3L GON4L GON7 GOT1 GOT1L1 GP1BA GP5 GP9
GPAA1 GPALPP1 GPAM GPANK1 GPATCH2L GPATCH3 GPATCH4 GPBAR1 GPBP1L1 GPD2 GPHN GPN2 GPN3 GPR108 GPR135 GPR137 GPR146 GPR151 GPR180 GPR183 GPR19 GPR31 GPR65 GPRC5B GPRIN1
GPS2 GPSM3 GPT GPX1 GRB2 GRHPR GRIFIN GRIK5 GRIN1 GRIN3B GRK4 GRK5 GRK6 GRM2 GRM4 GRP GRPEL1 GRPEL2 GSK3A GSK3B GSPT1 GSR GSTCD GSTM2 GSTO1
GSTT2 GSTZ1 GTF2A1 GTF2A2 GTF2B GTF2E1 GTF2F1 GTF2H3 GTF2H5 GTF2I GTF2IRD2 GTF3C2 GTF3C4 GTF3C6 GTPBP2 GTPBP4 GTPBP6 GTPBP8 GTSE1 GUK1 GUSB GXYLT1 GYS1 GZF1 GZMM
H1-1 H1-3 H1-4 H1-5 H1-6 H2AC1 H2AC11 H2AC13 H2AC14 H2AC15 H2AC20 H2AC21 H2AC25 H2AC4 H2AC6 H2AC7 H2AX H2BC1 H2BC13 H2BC14 H2BC15 H2BC17 H2BC21 H2BC26 H2BC27P
H2BC4 H2BC6 H2BC7 H2BC9 H2BP2 H3-3A H3C10 H3C2 H3C3 H3C6 H3C7 H3C8 H4C1 H4C11 H4C12 H4C13 H4C14 H4C16 H4C3 H4C4 H4C6 HACD2 HACL1 HACL2 HADH
HADHA HADHB HAGH HAGHL HAMP HAPSTR1 HARS1 HARS2 HAUS2 HAUS3 HAUS4 HAUS5 HAUS8 HAX1 HBP1 HBQ1 HCAR1 HCFC1 HCFC1R1 HDAC1 HDAC10 HDAC2 HDAC7 HDDC2 HDGF
HDHD2 HDHD3 HDLBP HEATR1 HEATR3 HEATR6 HEBP1 HECTD1 HECTD4 HECW1 HELLS HELZ2 HEMGN HERC1 HERPUD1 HERPUD2 HES1 HES6 HEXIM1 HEXIM2 HEY1 HGH1 HGS HHEX HIBCH
HIGD1A HIGD1B HIGD2A HIKESHI HILPDA HINT1 HIPK1 HIRA HIRIP3 HIVEP1 HK2 HLA-A HLA-DMA HLA-E HM13 HMBS HMG20A HMGA1 HMGB1 HMGB2 HMGCL HMGCR HMGN2 HMGXB3 HMMR
HMOX1 HNRNPA0 HNRNPA1 HNRNPA2B1 HNRNPA3 HNRNPC HNRNPD HNRNPDL HNRNPH1 HNRNPK HNRNPL HNRNPLL HNRNPM HNRNPR HNRNPU HNRNPUL1 HNRNPUL2 HOMER1 HOOK2 HOOK3 HOXB13 HOXC4 HOXC5 HOXC6 HOXC9
HP1BP3 HPDL HPS1 HPS6 HRAS HRH4 HS1BP3 HS2ST1 HS6ST1 HSBP1 HSCB HSD17B1 HSD17B12 HSD17B7 HSD17B8 HSD3B7 HSF1 HSF2BP HSP90B1 HSPA13 HSPA14 HSPA2 HSPA4 HSPA5 HSPA8
HSPA9 HSPB6 HSPB9 HSPD1 HSPE1 HTATIP2 HTR5A HTRA2 HTRA4 HUWE1 HYAL2 HYAL3 HYLS1 HYOU1 HYPK IAH1 IARS1 IBA57 IBTK ICAM1 ICAM4 ICAM5 ICMT ID1 IDH3B
IDH3G IDI1 IDUA IER2 IER3 IER5 IFFO1 IFI27L1 IFI30 IFI35 IFITM2 IFITM5 IFNA2 IFNAR1 IFNAR2 IFNGR2 IFNL3 IFRD1 IFRD2 IFT140 IFT172 IFT27 IFT38 IFT56 IFT57
IFT70B IFT80 IFTAP IGF2BP1 IGF2BP3 IGF2R IGHMBP2 IGSF8 IK IKBIP IKBKE IKZF1 IKZF5 IL10RB IL11RA IL17C IL17RB IL18BP IL18R1 IL20 IL27RA IL2RB IL4 IL40 IL4I1
IL4R ILF2 ILF3 ILKAP IMMT IMP3 IMP4 IMPACT INAFM1 INCENP INF2 ING1 ING2 ING3 ING4 ING5 INIP INKA1 INO80 INO80B INO80C INO80D INO80E INPP5B INPP5D
INPP5E INPP5K INSL3 INSM2 INTS11 INTS12 INTS13 INTS14 INTS15 INTS2 INTS3 INTS5 INTS6 INTS6L INTS7 IPMK IPO13 IPO4 IPO5 IPO7 IPO8 IPO9 IPPK IQCC IQCF3
IQCH IQCK IRAK1BP1 IRAK4 IRF2 IRF2BPL IRF3 IRF7 IRF9 IRGM IRGQ IRS2 ISCA1 ISCA2 ISCU ISG20L2 ISLR ISOC2 IST1 ISY1 ISYNA1 ITFG2 ITGA2B ITGA4 ITGB1
ITGB1BP2 ITIH3 ITM2C ITPA ITPK1 ITPKA ITPKC ITPR1 ITPR2 ITPRID2 ITSN2 IVNS1ABP IWS1 IZUMO1 JADE1 JADE2 JAML JARID2 JKAMP JMJD6 JMJD7 JMJD8 JOSD2 JPT1 JPT2
JTB JUNB KANSL1 KANSL2 KANSL3 KARS1 KAT14 KAT2A KAT2B KAT5 KAT6B KAT7 KAT8 KATNB1 KAZALD1 KBTBD13 KBTBD3 KBTBD4 KBTBD6 KBTBD7 KCNG1 KCNIP4 KCNJ11 KCNJ14 KCNK13
KCNK5 KCNK7 KCNMB3 KCNN4 KCNQ1OT1 KCNU1 KCNV2 KCTD11 KCTD12 KCTD13 KCTD16 KCTD18 KCTD2 KCTD20 KCTD5 KCTD7 KDELR2 KDM2B KDM4A KDM4B KDM5A KDM6B KDM8 KDSR KEAP1
KEL KGD4 KHDC4 KHDRBS1 KHK KHNYN KHSRP KIAA0319 KIAA0319L KIAA0586 KIAA1191 KICS2 KIDINS220 KIF11 KIF14 KIF18A KIF18B KIF20A KIF20B KIF21B KIF22 KIF23 KIF24 KIF2C KIF5B
KIF9 KIFBP KIFC1 KIN KLC1 KLC4 KLF1 KLF10 KLF13 KLF16 KLF6 KLF9 KLHDC1 KLHDC2 KLHDC3 KLHDC4 KLHDC8A KLHDC9 KLHL11 KLHL14 KLHL18 KLHL21 KLHL23 KLHL24 KLHL28
KLHL35 KLHL42 KLK3 KMT2C KMT2E KMT5A KMT5B KMT5C KNL1 KNOP1 KNTC1 KPNA2 KPNA4 KPNB1 KPTN KRCC1 KREMEN2 KRI1 KRIT1 KRR1 KRTAP10-10 KRTAP10-4 KRTAP10-7 KRTAP12-1 KRTAP12-2
KRTAP16-1 KRTAP4-3 KRTAP4-4 KRTAP4-8 KRTAP4-9 KRTAP9-9 KRTCAP3 KXD1 KYAT1 L2HGDH L3HYPDH L3MBTL2 LACTB2 LAMA5 LAMB3 LAMC1 LAMP1 LAMTOR1 LAMTOR2 LAMTOR4 LAMTOR5 LANCL2 LAPTM4A LAPTM5 LARP1
LARP1B LARP7 LARS1 LARS2 LAS1L LASP1 LAT LAT2 LBR LCAT LCMT2 LCT LDHD LDLR LDLRAD1 LEMD2 LENEP LENG1 LENG8 LENG9 LEPROT LETM2 LGALS1 LGALS3BP LGALS4
LGALS7 LGALS8 LGALS9 LHB LIG1 LIG4 LIMD1 LIMD2 LIME1 LIMS2 LIN37 LIN52 LIN7B LIN7C LINGO3 LINS1 LIPT2 LLPH LMAN2 LMBR1 LMBR1L LMBRD1 LMF2 LMLN LMNA
LMNB1 LMNTD2 LMTK1 LNPEP LNPK LOC100129361 LOC100129924 LOC100130705 LOC101929469 LOC102288414 LOC102723899 LOC646862 LOC648044 LONP1 LONRF1 LPAR2 LPCAT3 LPL LRCH4 LRIG2 LRP10 LRP12 LRP8 LRPPRC LRR1
LRRC14 LRRC14B LRRC25 LRRC26 LRRC28 LRRC4 LRRC41 LRRC45 LRRC47 LRRC56 LRRC57 LRRC73 LRRC8A LRRD1 LRTOMT LSG1 LSM12 LSM14A LSM2 LSM4 LSM7 LSMEM1 LSP1 LSR LSS
LTAP1 LTB4R2 LTBR LTC4S LTN1 LUC7L LUC7L2 LUC7L3 LY6G5B LY96 LYG2 LYL1 LYPD1 LYPLA1 LYPLA2 LYRM2 LYRM4 LYRM7 LYSET LYSMD1 LYZL4 LZTR1 LZTS2 MAB21L4 MACO1
MAD1L1 MAD2L1 MAD2L1BP MADD MAEA MAF1 MAFF MAFG MAGEB3 MAGOH MAIP1 MAK16 MALSU1 MAMDC4 MAML1 MAN1B1 MAN2B1 MAN2C1 MANF MAP1LC3B MAP1S MAP2K2 MAP2K3 MAP2K5 MAP3K11
MAP3K12 MAP3K13 MAP3K6 MAP3K7 MAPK1 MAPK14 MAPK6 MAPK8IP1 MAPK8IP3 MAPKAPK2 MAPKAPK3 MAPKAPK5 MARCHF3 MARCHF6 MARCHF7 MARCKSL1 MARK3 MARS1 MARS2 MASP2 MAST3 MASTL MAT2A MAT2B MATCAP1
MATR3 MAU2 MAX MAZ MBD1 MBD3 MBD5 MBD6 MBIP MBLAC1 MBLAC2 MBOAT7 MBP MBTD1 MBTPS1 MC3R MCCC2 MCEE MCM3 MCM3AP MCM4 MCM5 MCM6 MCM7 MCM8
MCMBP MCMDC2 MCPH1 MCTS2 MDC1 MDFI MDH1B MDH2 MDK MDM4 MDN1 ME2 MEA1 MED1 MED14 MED15 MED16 MED17 MED21 MED27 MED29 MED6 MED7 MEF2D MEIOB
MEMO1 MEN1 MESD MEST METAP1D METAP2 METRN METTL16 METTL17 METTL21A METTL22 METTL23 METTL25 METTL25B METTL26 METTL2A METTL3 METTL6 METTL8 METTL9 MEX3C MEX3D MFAP1 MFF MFNG
MFSD12 MFSD2B MFSD8 MGA MGARP MGAT1 MGAT2 MGAT4B MGME1 MIA2 MICOS10 MID1IP1 MIDN MIEF2 MIF4GD MIMS1 MINDY1 MINPP1 MIPOL1 MIR106B MIR1224 MIR1247 MIR1249 MIR126 MIR127
MIR130B MIR134 MIR141 MIR144 MIR146B MIR150 MIR17 MIR17HG MIR18A MIR190B MIR191 MIR192 MIR194-2 MIR19A MIR200C MIR203A MIR208A MIR208B MIR20A MIR210 MIR219A1 MIR219A2 MIR22HG MIR23A MIR23B
MIR24-1 MIR24-2 MIR25 MIR26B MIR27A MIR27B MIR298 MIR301B MIR3064 MIR3065 MIR323B MIR324 MIR338 MIR339 MIR33A MIR345 MIR34A MIR365A MIR369 MIR382 MIR409 MIR410 MIR412 MIR423 MIR425
MIR431 MIR433 MIR449A MIR449B MIR449C MIR451A MIR485 MIR486-1 MIR503 MIR5100 MIR541 MIR615 MIR668 MIR671 MIR7-1 MIR762 MIR876 MIR877 MIR92A1 MIR93 MIRLET7I MIS12 MITD1 MIX23 MKI67
MKKS MKRN2 MLEC MLF2 MLH1 MLH3 MLLT10 MLX MLXIP MMAA MMAB MMACHC MMADHC MMP14 MMP23B MMS22L MNAT1 MND1 MNMIP1 MNT MOAP1 MOB1A MOB1B MOB3A MOB4
MOCS1 MOCS3 MOGAT1 MON1B MORC2 MORC3 MORF4L1 MORN1 MOSPD3 MOV10 MPC1 MPC2 MPDU1 MPG MPHOSPH10 MPHOSPH8 MPHOSPH9 MPLKIP MPP7 MPPE1 MPST MPV17 MPV17L2 MPZL1 MRE11
MRFAP1 MRGPRF MRI1 MRM1 MRM2 MRM3 MRNIP MROH8 MRPL1 MRPL12 MRPL15 MRPL17 MRPL18 MRPL2 MRPL20 MRPL21 MRPL23 MRPL24 MRPL27 MRPL28 MRPL30 MRPL33 MRPL37 MRPL40 MRPL41
MRPL43 MRPL44 MRPL45 MRPL46 MRPL47 MRPL48 MRPL50 MRPL51 MRPL52 MRPL53 MRPL54 MRPL55 MRPL57 MRPL9 MRPS11 MRPS12 MRPS14 MRPS16 MRPS17 MRPS21 MRPS23 MRPS24 MRPS25 MRPS26 MRPS27

Gene list: POLR2AphosphoS5_G1E_mm9_1
